GO term: glycerol channel activity
Species: Canis lupus familiaris
Database: Gene Ontology annotations
Description: Enables the energy-independent facilitated diffusion of glycerol through a transmembrane aqueous pore or channel.
Identifier: GO:0015254
Parent terms: is a glycerol transmembrane transporter activity; is a channel activity
Aspect: molecular function
Evidence codes: IBA biological aspect of ancestor; IEA electronic annotation

Genes annotated directly (5):
- AQP3 (aquaporin 3): enables, IBA; IEA
- AQP10 (aquaporin 10): enables, IBA; IEA
- AQP7 (aquaporin 7): enables, IEA
- AQP9 (aquaporin 9): enables, IBA; IEA
- AQP11 (aquaporin 11): enables, IEA
